# BENZYL ISOTHIOCYANATE

Organism: Homo sapiens
Source: DGIdb

Targets (6):
- ALDH1A1 (aldehyde dehydrogenase 1 family member A1): DTC
- CYP3A4 (cytochrome P450 family 3 subfamily A member 4): DTC
- NFE2L2 (NFE2 like bZIP transcription factor 2): DTC
- TRPA1 (transient receptor potential cation channel subfamily A member 1): DTC
- TRPV1 (transient receptor potential cation channel subfamily V member 1): DTC
- VDR (vitamin D receptor): DTC
